Disease: Jalili syndrome
Species: Homo sapiens
Database: Alliance of Genome Resources disease annotations
Description: A syndrome characterized by amelogenesis imperfecta and cone-rod retinal dystrophy that has material basis in homozygous or compound heterozygous mutation in CNNM4 on chromosome 2q11.2.
Identifier: DOID:0111404
Synonyms: cone rod dystrophy-amelogenesis imperfecta; cone rod dystrophy-amelogenesis imperfecta syndrome; cone-rod dystrophy and amelogenesis imperfecta
Parent terms: is a cone-rod dystrophy; is a autosomal recessive disease; is a retinitis pigmentosa; is a amelogenesis imperfecta; is a syndrome
Evidence codes: IAGP association of genotype and phenotype

Associated genes (1):
- CNNM4 (cyclin and CBS domain divalent metal cation transport mediator 4): implicated, IAGP
